Relations of Homo sapiens TGFBRAP1 in curated interaction databases, through Pathway Commons

TGFBRAP1 interacts with ACVR1 (IntAct/BioGRID) [PMID 26186194, 28514442, 33961781]; ACVR1B (HPRD) [PMID 11278302]; ACVR2B (HPRD) [PMID 11278302]; ACVRL1 (HPRD) [PMID 11278302]; ALOX5 (BIND/BioGRID/HPRD) [PMID 10051563]; APPL1 (IntAct) [PMID 25266290]; ARFGAP1 (IntAct/BioGRID) [PMID 28514442, 33961781]; ATG9A (BioGRID) [PMID 34369648]; BMPR1A (HPRD) [PMID 11278302]; BMT2 (IntAct/BioGRID) [PMID 28514442, 33961781]; C3orf18 (BioGRID) [PMID 33961781]; CCDC110 (BioGRID) [PMID 33961781]; CROCC (IntAct/BioGRID) [PMID 28514442]; CSTA (BioGRID) [PMID 33961781]; DYDC2 (BioGRID) [PMID 33961781]; EEA1 (IntAct) [PMID 25266290]; EFNA4 (BioGRID) [PMID 33961781]; ESR2 (BioGRID) [PMID 29509190]; HNRNPL (BioGRID) [PMID 28611215]; ISOC2 (IntAct/BioGRID) [PMID 28514442, 33961781]; LRRC25 (BioGRID) [PMID 33961781]; LRRC61 (BioGRID) [PMID 33961781]; LTO1 (BioGRID) [PMID 33961781]; MID1IP1 (BioGRID) [PMID 33961781]; NRBF2 (IntAct/BioGRID) [PMID 26186194, 28514442, 33961781].
TGFBRAP1 interacts with OPRD1 (BioGRID) [PMID 28388416]; PSMD14 (BioGRID) [PMID 30745168]; RAB5A (IntAct) [PMID 25266290]; RAB5C (IntAct) [PMID 25266290]; RNF38 (BioGRID) [PMID 30836988]; RNF7 (BioGRID) [PMID 33961781]; RPL32 (BioGRID) [PMID 35271311]; RTL10 (BioGRID) [PMID 33961781]; S100A6 (BioGRID) [PMID 33961781]; SCYL3 (BioGRID) [PMID 33961781]; SEMA4C (BioGRID) [PMID 33961781]; SMAD2 (HPRD) [PMID 11278302]; SMAD4 (BioGRID/HPRD) [PMID 11278302]; SYCE1 (BioGRID) [PMID 33961781]; TGFBR1 (BioGRID/HPRD) [PMID 11278302]; TGFBR2 (BioGRID/HPRD) [PMID 11278302]; THRSP (BioGRID) [PMID 33961781]; TICAM1 (BioGRID) [PMID 33961781]; TMEM266 (IntAct/BioGRID) [PMID 28514442, 33961781]; TRIM25 (BioGRID) [PMID 29117863]; TRIM67 (BioGRID) [PMID 36215168]; TTC9C (BioGRID) [PMID 33961781]; UVRAG (IntAct/BioGRID) [PMID 20562859]; VIRMA (BioGRID) [PMID 29507755]; VPS11 (IntAct/BioGRID) [PMID 25266290, 26186194, 26463206, 26496610, 28514442, 33961781 and 1 more].
TGFBRAP1 interacts with VPS16 (IntAct/BioGRID) [PMID 25266290, 26496610, 33961781, 35271311]; VPS18 (IntAct/BioGRID) [PMID 26496610, 33961781, 35271311, 35831314]; VPS33A (BioGRID) [PMID 26463206, 33961781, 35271311, 35831314]; VPS41 (IntAct/BioGRID) [PMID 26186194, 28514442, 33961781]; VPS8 (IntAct/BioGRID) [PMID 25266290, 26463206, 33961781, 35271311, 35831314]; VSIG8 (BioGRID) [PMID 33961781]; WHAMMP3 (BioGRID) [PMID 33961781]; ZFHX3 (BioGRID) [PMID 33961781].
TGFBRAP1 is in a complex with VPS11 (IntAct/CORUM) [PMID 14681455, 23351085, 26463206, 29778605, 31092635]; VPS16 (IntAct/CORUM) [PMID 14681455, 23351085, 26463206, 29778605, 31092635]; VPS18 (IntAct/CORUM) [PMID 14681455, 23351085, 26463206, 29778605, 31092635]; VPS33A (IntAct/CORUM) [PMID 14681455, 23351085, 26463206, 29778605, 31092635]; VPS8 (IntAct/CORUM) [PMID 14681455, 23351085, 26463206, 29778605, 31092635].